increased anti-chromatin antibody level
Mus musculus (genes given as human orthologs), Harmonizome dataset MPO Gene-Phenotype Associations

increase in the level of antibodies that recognize chromatin (Mammalian Phenotype Ontology, MP_0004829)

Link: http://www.informatics.jax.org/searches/Phat.cgi?id=MP:0004829
Set type: phenotype
Association: gene-phenotype associations from phenotyping studies of knockout mice
Measurement: association by various assays depending on phenotype

Genes (12):
PTPN6, LAT, FCGR2B, WAS, FCMR, MIR210, CD72, IL10RA, RO60, TRAF3IP2, LIG4, PRKCD
